Organism: Homo sapiens
Source: CellMarker 2.0
Tissue: Liver
Condition: Liver Cancer

Marker genes (1):
- CD8A (CD8 subunit alpha): experiment (PMID 32426177)

Cell type: CD8+ T cell, Liver, Liver Cancer
Cell Ontology: CL:0000625
Papers: Heterogeneity of exhausted T cells in the tumor microenvironment is linked to patient survival following resection in hepatocellular carcinoma. Oncoimmunology 2020 (PMID 32426177)
